Organism: Gallus gallus
Source: miRDB v6.0
Method: targets predicted by MirTarget, scored from 50 to 100; a score above 80 is most likely real

Predicted targets, score 80 to 90 (38):
APH1A, ATG14, BDNF, CADM2, CNOT6, DIAPH3, FAM174A, GALNT1, GDAP1, GOPC, GTF2H1, IFFO2, IL1RAPL1, LGALSL, LOC423967, LYG4, MAPRE1, MYD88, NAA50, NCAM1, NCOA6, NCOR2, NFATC3, NR5A2, NR6A1,
PLCL1, PRTG, RAP2A, RBMS3, RC3H2, RFFL, SDC2, SGO1, SUZ12, USP12, WDR26, WNT9A, ZMYND11

Predicted targets, score 90 to 100 (21):
ACTG1, AGPAT3, AHR1A, CDK6, CSMD1, DAZAP1, EBF2, EPHA5, FBXL20, FIGN, KLHL29, KPNA5, LHFPL4, PGBD5, RORA, SKP1, SYNGR3, TFAP2C, TIAM1, TMEM273, TRIM13

Transcript models since retired from RefSeq, score 80 or more (28):
- NM_204265
- XM_004937722
- XM_004937723
- XM_004937725
- XM_004937731
- XM_004938382
- XM_004944560
- XM_015275621
- XM_015278887
- XM_015278888
- XM_015278889
- XM_015279004
- XM_015285053
- XM_015285054
- XM_015285055
- XM_015286149
- XM_015286151
- XM_015286152
- XM_015286154
- XM_015288520
- XM_015288794
- XM_015288799
- XM_015288805
- XM_015288813
- XM_015295264
- XM_015295542
- XM_015299657
- XM_416699

microRNA: gga-miR-10c-5p
